G59536GA
Homo sapiens, Harmonizome dataset GlyGen Glycosylated Proteins

Link: https://glygen.org/glycan/G59536GA
Set type: glycan
Association: protein-ligand (chemical) associations curated from protein association studies
Measurement: association by literature curation

Genes (112):
LRP1 SERPINA6 PRELP LAMA4 F3 SVEP1 KNG1 FBN1 LGALS3BP LRP2 HPX AGT BGN ADGRF5 NRCAM APOD ATRN UMOD ADAM17 TMEM87A IGHM FMOD CFH LAMA2 SPARC
CD276 MPO HP NEO1 AZGP1 ACE SLC3A2 MGAM ORM1 CAT COL6A2 AHSG KIF5B FLNB F8 MET ORM2 TADA2A APOH EPCAM LRG1 GGTLC2 GGT1 IGHG4 PIGR
IFNAR2 ART4 LAMC1 THBS1 IGHA2 LAMP1 FGFR1 CP GPNMB PIP LUM SEMA4D OGN FGL2 CD44 MFAP4 CLU CETP PTPRC LYVE1 EGFR CNTN4 CD163 FOLR1 MMRN1
VTN CD59 IL6ST BTN1A1 DCN TREML2 LTF PTPRK LAMP2 PTGDS ERAP2 IGHA1 SEMA3F ESAM AMBP NAV2 EFNB2 C1R SERPINA1 FN1 CD109 APOB ITGAX PTPRM COL6A3
CPN2 SERPINA5 F10 ITIH4 SGCG ACE2 RASGRF1 ADAMDEC1 ANPEP SERPINA3 GGTLC1 ITGA2
